Organism: Homo sapiens
Source: Enrichr library Rare Diseases AutoRIF Gene Lists
Set type: genes associated with a disease
Resource: https://amp.pharm.mssm.edu/geneshot/

Genes (35):
- GALNS (galactosamine (N-acetyl)-6-sulfatase)
- CHN2 (chimerin 2)
- PRKN (parkin RBR E3 ubiquitin protein ligase)
- COG6 (component of oligomeric golgi complex 6)
- NEU1 (neuraminidase 1)
- HPRT1 (hypoxanthine phosphoribosyltransferase 1)
- TYR (tyrosinase)
- GLB1 (galactosidase beta 1)
- SCPEP1 (serine carboxypeptidase 1)
- CTSA (cathepsin A)
- SP1 (Sp1 transcription factor)
- HCK (HCK proto-oncogene, Src family tyrosine kinase)
- CMBL (carboxymethylenebutenolidase homolog)
- EBP (EBP cholestenol delta-isomerase)
- SRC (SRC proto-oncogene, non-receptor tyrosine kinase)
- IGF2R (insulin like growth factor 2 receptor)
- CTSH (cathepsin H)
- PAM (peptidylglycine alpha-amidating monooxygenase)
- C3 (complement C3)
- CTNS (cystinosin, lysosomal cystine transporter)
- SMPD1 (sphingomyelin phosphodiesterase 1)
- NEU3 (neuraminidase 3)
- TG (thyroglobulin)
- PTER (phosphotriesterase related)
- APP (amyloid beta precursor protein)
- PSAP (prosaposin)
- FOS (Fos proto-oncogene, AP-1 transcription factor subunit)
- COL1A1 (collagen type I alpha 1 chain)
- M6PR (mannose-6-phosphate receptor, cation dependent)
- NEU4 (neuraminidase 4)
- GAL (galanin and GMAP prepropeptide)
- PRC1 (protein regulator of cytokinesis 1)
- NEU2 (neuraminidase 2)
- NAGA (alpha-N-acetylgalactosaminidase)
- AARS2 (alanyl-tRNA synthetase 2, mitochondrial)

Set: Galactosialidosis
